regulation of early endosome to late endosome transport
Homo sapiens, miEAA, miRPathDB GO Biological process mature

microRNAs (9):
- hsa-let-7b-5p
- hsa-miR-133a-3p
- hsa-miR-196b-5p
- hsa-miR-200b-3p
- hsa-miR-205-5p
- hsa-miR-34a-5p
- hsa-miR-494-3p
- hsa-miR-550a-3p
- hsa-miR-9-3p
